ABCB1 (Homo sapiens): relations recorded in curated interaction databases

ABCB1 interacts with APP (IntAct) [PMID 30664241]; BCCIP (IntAct/BioGRID) [PMID 21988832]; BCL2 (BioGRID) [PMID 33961781]; C3orf52 (BioGRID) [PMID 33961781]; CANX (BioGRID) [PMID 35271311]; CAV1 (IntAct/BioGRID/HPRD) [PMID 10682831, 15498565]; CCR6 (BioGRID) [PMID 33961781]; CD4 (IntAct/BioGRID) [PMID 21988832]; CD9 (IntAct) [PMID 26686862]; CTBP1 (BioGRID) [PMID 36688959]; CUL7 (BioGRID) [PMID 24711643]; DHX9 (BioGRID) [PMID 14769796]; EDAR (BioGRID) [PMID 33961781]; FBXL13 (BioGRID) [PMID 29348145]; FBXO15 (BioGRID) [PMID 23465077]; FZR1 (BioGRID) [PMID 33306668]; HAX1 (HPRD) [PMID 15159385]; HMMR (IntAct/BioGRID) [PMID 30021884]; KRAS (BioGRID) [PMID 30639242]; LAMP3 (BioGRID) [PMID 34079125]; LAPTM4B (IntAct) [PMID 20711237]; LGALS3 (IntAct/BioGRID) [PMID 26186194, 28514442, 33961781]; LGALS9 (BioGRID) [PMID 31995728]; LGALS9B (BioGRID) [PMID 33961781]; LNX1 (BioGRID) [PMID 22889411].
ABCB1 interacts with MAPKAP1 (IntAct/BioGRID) [PMID 21988832]; MAPRE1 (BioGRID) [PMID 24552808]; MARCHF1 (BioGRID) [PMID 33961781]; MARCHF8 (BioGRID) [PMID 34572328]; MYC (IntAct) [PMID 21150319]; NEDD4 (BioGRID) [PMID 26006083]; NTRK1 (BioGRID) [PMID 25921289]; PHB2 (IntAct) [PMID 17353931]; PIM1 (BioGRID) [PMID 20460432]; PSMB8 (BioGRID) [PMID 15488952]; RAB11A (BioGRID) [PMID 34079125, 35271311]; RHOQ (BioGRID) [PMID 31871319]; RHOU (BioGRID) [PMID 31871319]; RNF2 (IntAct/HPRD) [PMID 17088979]; SAAL1 (BioGRID) [PMID 33961781]; SP1 (BioGRID) [PMID 23133566]; SP3 (BioGRID) [PMID 23133566]; TAS2R19 (BioGRID) [PMID 33961781]; TBP (BioGRID) [PMID 23133566]; TMEM169 (BioGRID) [PMID 33961781]; TTYH1 (BioGRID) [PMID 33961781]; UBA7 (BioGRID) [PMID 23465077]; UBB (BioGRID) [PMID 29997495]; USP7 (BioGRID) [PMID 36291159].
ABCB1 is in a complex with ANXA2 (CORUM) [PMID 27754360]; PPP2R3C (CORUM) [PMID 24333728]; RACK1 (CORUM) [PMID 27754360]; SRC (CORUM) [PMID 27754360]; TFPI2 (CORUM) [PMID 24333728].